GO term: positive regulation of interleukin-6 production
Species: Xenopus laevis
Database: Gene Ontology annotations
Description: Any process that activates or increases the frequency, rate, or extent of interleukin-6 production.
Identifier: GO:0032755
Synonyms: positive regulation of IL-6 production; up regulation of interleukin-6 production; up-regulation of interleukin-6 production; upregulation of interleukin-6 production
Parent terms: is a positive regulation of cytokine production; is a regulation of interleukin-6 production
Regulates: positively regulates interleukin-6 production
Aspect: biological process
Evidence codes: IEA electronic annotation

Genes annotated directly (1):
- tlr3.L (toll like receptor 3 L homeolog): acts upstream of or within, IEA
